# transcription from RNA polymerase III promoter (GO:0006383)

Organism: Saccharomyces cerevisiae
Source: YeastEnrichr library GO Biological Process 2018
Set type: genes annotated to a Gene Ontology biological process

Genes (26):
DST1, GTR1, PZF1, RET1, RPB10, RPB5, RPB8, RPC10, RPC11, RPC17, RPC19, RPC25, RPC31, RPC34, RPC37, RPC40, RPC53, RPC82, RPO26, RPO31, TFC1, TFC3, TFC4, TFC6, TFC7,
TFC8
